# PMC10136307__F2

Organism: Homo sapiens
Source: Harmonizome dataset PFOCR Pathway Figure Associations 2024
Set type: pathway
Association: protein-pathway associations extracted from figures in published literature
Measurement: association by literature curation

Inhibition and induction of autophagy (Pathway Figure Optical Character Recognition, )

Genes (8):
ATG10, ATG101, ATG12, ATG13, ATG5, ATG7, ULK1, UVRAG

Study: PMC10136307
Link: https://pfocr.wikipathways.org/figures/PMC10136307__F2.html
